Organism: Mus musculus
Source: Mouse Genome Informatics, Mammalian Phenotype annotations of single-gene genotypes

Genes whose perturbation gives this phenotype (2):
- Slc1a3 (solute carrier family 1 (glial high affinity glutamate transporter), member 3): Slc1a3<tm1Wst>/Slc1a3<tm1Wst> PMID:15363892
- Shisa7 (shisa family member 7): Shisa7<tm1.2Sasp>/Shisa7<tm1.2Sasp> PMID:29199957

Phenotype: short excitatory postsynaptic current rise time
a decrease in the time required for a signal to change from resting to the peak amplitude value in the evoked excitatory postsynaptic current wave
Identifier: MP:0011272
Synonyms: short excitatory post-synaptic current rise time
Parent terms: is a abnormal excitatory postsynaptic currents
